Structure: ABpraapppp
Species: Caenorhabditis elegans
Database: Alliance of Genome Resources curated wild-type expression
Description: Embryonic cell of lineage ABpraapppp fuses into embryonic large hypodermal syncytium hyp7.
Identifier: WBbt:0006608
Parent terms: is a embryonic cell; is a hyp7 precursor cell

Genes expressed here (3):
- egl-18 (Putative transcription factor egl-18): (Nematoda Life Stage, in situ reporter) PMID:11532911
- elt-6 (Transcription factor elt-6): (Nematoda Life Stage, in situ reporter) PMID:11532911
- ten-1 (EGF-like domain-containing protein;Teneurin-1;Tox-GHH domain-containing protein): (Nematoda Life Stage, in situ reporter) PMID:15936327
